Compound: lonidamine
Species: Homo sapiens
Database: DSigDB
Evidence: text mining of abstracts

Genes named with it (2):
- ATP8A2 (ATPase phospholipid transporting 8A2): PMID 20418891, 23178657, 23860536, 20405000, 20060930
- EGFR (epidermal growth factor receptor): PMID 21220050, 21220050, 20942457, 20942457, 21931642
